# glypican

Organism: Homo sapiens
Source: Harmonizome dataset GeneRIF Biological Term Annotations
Set type: biological term
Association: gene-biological term associations from literature-supported statements describing functions of genes
Measurement: association by literature curation

Genes (11):
- ARG1 (arginase 1)
- BMP7 (bone morphogenetic protein 7)
- FGF2 (fibroblast growth factor 2)
- GPC1 (glypican 1)
- GPC3 (glypican 3)
- GPC5 (glypican 5)
- GPC6 (glypican 6)
- HLA-A (major histocompatibility complex, class I, A)
- NEWENTRY
- SHH (sonic hedgehog signaling molecule)
- SPP1 (secreted phosphoprotein 1)
